# SRC (SRC proto-oncogene, non-receptor tyrosine kinase) (part 1 of 2)

Organism: Homo sapiens
Source: KEA3, prePPI library
Content: binding partners predicted by PrePPI

Interacting proteins (6909):
AAAS, AAK1, AANAT, AAR2, ABCA1, ABCA12, ABCA2, ABCA3, ABCA4, ABCA5, ABCB4, ABCB6, ABCC3, ABCC5, ABCD1, ABCE1, ABCG1, ABCG2, ABCG5, ABCG8, ABHD1, ABHD12, ABHD14B, ABHD16A, ABHD16B,
ABHD17B, ABHD17C, ABI1, ABI2, ABI3, ABI3BP, ABL1, ABL2, ABLIM1, ABLIM2, ABLIM3, ABR, ABRA, ABTB2, ACACA, ACADVL, ACAP1, ACAP2, ACD, ACE, ACE2, ACIN1, ACKR2, ACKR3, ACKR5,
ACOT4, ACOT7, ACP5, ACSL4, ACSL6, ACTA1, ACTA2, ACTB, ACTC1, ACTG2, ACTL10, ACTL7A, ACTL7B, ACTL8, ACTL9, ACTN1, ACTN2, ACTN3, ACTN4, ACTR3, ACTR3B, ACTR3C, ACTR6, ACTR8, ACTRT2,
ACTRT3, ACVR1, ACVR1B, ACVR1C, ACVR2A, ACVR2B, ACVRL1, ACY1, ACY3, ADAM10, ADAM11, ADAM12, ADAM15, ADAM17, ADAM19, ADAM2, ADAM7, ADAM8, ADAM9, ADAMTS10, ADAMTS12, ADAMTS13, ADAMTS14, ADAMTS15, ADAMTS17,
ADAMTS18, ADAMTS19, ADAMTS2, ADAMTS4, ADAMTS6, ADAMTS7, ADAMTS8, ADAMTS9, ADAMTSL1, ADAMTSL2, ADAMTSL3, ADAMTSL4, ADAMTSL5, ADAP1, ADAP2, ADCK1, ADCK5, ADCY10, ADCY2, ADCY3, ADCY4, ADCY6, ADCY7, ADCY9, ADCYAP1,
ADCYAP1R1, ADD1, ADD2, ADD3, ADGRA2, ADGRB1, ADGRB2, ADGRE5, ADGRF3, ADGRG1, ADGRG5, ADGRG6, ADGRV1, ADIPOQ, ADM, ADNP, ADORA1, ADORA2A, ADORA2B, ADRA1A, ADRA1B, ADRA2A, ADRA2B, ADRA2C, ADRB1,
ADRB2, ADRB3, ADRM1, AEBP1, AEN, AFAP1, AFAP1L1, AFAP1L2, AFDN, AFG2A, AGAP1, AGAP2, AGAP3, AGBL5, AGER, AGFG2, AGGF1, AGO2, AGPAT1, AGR2, AGR3, AGRN, AGRP, AGT, AGTR1,
AGTR2, AHCTF1, AHI1, AHNAK, AHNAK2, AHR, AHRR, AHSG, AIMP1, AIP, AIPL1, AIRE, AJUBA, AK4, AK7, AKAP1, AKAP11, AKAP13, AKAP17A, AKAP3, AKAP4, AKAP6, AKAP7, AKT1, AKT2,
AKT3, AKTIP, ALB, ALDH1A2, ALDOA, ALDOB, ALG1, ALG14, ALG5, ALK, ALKBH5, ALOX12, ALOX5, ALOX5AP, ALPK2, ALPK3, ALS2, ALS2CL, ALX3, ALX4, AMBP, AMBRA1, AMFR, AMH, AMHR2,
AMIGO1, AMIGO2, AMIGO3, AMOT, AMPH, AMZ1, ANAPC10, ANAPC2, ANAPC5, ANG, ANGEL2, ANGPT1, ANGPT2, ANGPTL1, ANGPTL4, ANK1, ANK2, ANK3, ANKDD1A, ANKDD1B, ANKEF1, ANKFN1, ANKFY1, ANKHD1, ANKK1,
ANKLE1, ANKLE2, ANKMY1, ANKMY2, ANKRD1, ANKRD11, ANKRD13B, ANKRD13C, ANKRD16, ANKRD17, ANKRD2, ANKRD23, ANKRD24, ANKRD26, ANKRD27, ANKRD28, ANKRD30B, ANKRD31, ANKRD33B, ANKRD34A, ANKRD34C, ANKRD35, ANKRD37, ANKRD40, ANKRD42,
ANKRD44, ANKRD50, ANKRD52, ANKRD55, ANKRD6, ANKRD65, ANKRD9, ANKS1B, ANKS3, ANKS4B, ANKS6, ANKUB1, ANLN, ANP32A, ANP32B, ANP32CP, ANP32E, ANPEP, ANXA1, ANXA10, ANXA11, ANXA2, ANXA3, ANXA5, ANXA7,
AP1M1, AP1S1, AP2A1, AP2B1, AP2M1, AP2S1, AP3D1, AP3S1, APBA1, APBA2, APBA3, APBB1, APBB1IP, APBB2, APC, APC2, APEX1, APLF, APLNR, APLP1, APLP2, APOA1, APOA4, APOA5, APOBEC3C,
APOC2, APOE, APOH, APOL5, APOM, APP, APPL1, AQP1, AR, ARAF, ARAP1, ARAP2, ARAP3, AREG, AREL1, ARF1, ARF3, ARF4, ARF5, ARF6, ARFGAP1, ARFGEF2, ARFGEF3, ARFIP2, ARFRP1,
ARHGAP1, ARHGAP10, ARHGAP11A, ARHGAP12, ARHGAP15, ARHGAP17, ARHGAP18, ARHGAP20, ARHGAP22, ARHGAP23, ARHGAP25, ARHGAP26, ARHGAP27, ARHGAP29, ARHGAP30, ARHGAP31, ARHGAP32, ARHGAP33, ARHGAP35, ARHGAP39, ARHGAP4, ARHGAP42, ARHGAP44, ARHGAP5, ARHGAP6,
ARHGAP9, ARHGDIA, ARHGDIB, ARHGDIG, ARHGEF1, ARHGEF10, ARHGEF10L, ARHGEF11, ARHGEF12, ARHGEF15, ARHGEF16, ARHGEF17, ARHGEF18, ARHGEF19, ARHGEF2, ARHGEF25, ARHGEF26, ARHGEF28, ARHGEF3, ARHGEF33, ARHGEF37, ARHGEF38, ARHGEF39, ARHGEF4, ARHGEF40,
ARHGEF5, ARHGEF6, ARHGEF7, ARHGEF9, ARID1A, ARID1B, ARID2, ARID4A, ARID5B, ARIH2, ARK2C, ARL1, ARL10, ARL11, ARL14, ARL2, ARL3, ARL4A, ARL4C, ARL4D, ARL5A, ARL5B, ARL5C, ARL6, ARL8A,
ARL8B, ARMC5, ARMC6, ARMC7, ARMC8, ARNT, ARPC1A, ARPC1B, ARPC2, ARPC3, ARPC4, ARPC5, ARPC5L, ARR3, ARRB1, ARRB2, ARRDC1, ARRDC3, ARRDC4, ARTN, ARVCF, ASAP1, ASAP2, ASAP3, ASB1,
ASB10, ASB11, ASB12, ASB13, ASB14, ASB15, ASB16, ASB17, ASB18, ASB2, ASB3, ASB4, ASB5, ASB6, ASB7, ASB8, ASB9, ASF1A, ASF1B, ASGR2, ASH2L, ASPDH, ASPM, ASPN, ASPNAT,
ASPSCR1, ATAT1, ATCAY, ATF1, ATF7, ATF7IP, ATG10, ATG16L1, ATG4B, ATG5, ATG7, ATL2, ATL3, ATM, ATMIN, ATP10A, ATP1A1, ATP1A2, ATP1B3, ATP2A2, ATP2B4, ATP4B, ATP6V0A1, ATP6V0A2, ATP6V0A4,
ATP6V0C, ATP6V0D2, ATP6V1H, ATP7A, ATP8B1, ATPAF1, ATPAF2, ATR, ATXN1, ATXN2, AUP1, AURKA, AURKB, AURKC, AVIL, AVL9, AVP, AVPR1A, AVPR1B, AVPR2, AXIN1, AXIN2, AXL, AZU1, B2M,
B3GAT1, B3GAT3, B3GNT3, B4GALNT3, B4GALNT4, B4GALT1, B4GALT3, B4GALT7, BAAT, BACE1, BACE2, BACH1, BACH2, BAG1, BAG3, BAG4, BAG5, BAG6, BAHCC1, BAHD1, BAIAP2, BAIAP2L1, BAIAP2L2, BAK1, BAMBI,
BANF1, BANF2, BAP1, BARD1, BARHL1, BARHL2, BARX1, BARX2, BAX, BAZ1B, BAZ2A, BBS1, BBS10, BBS4, BCAM, BCAN, BCAR1, BCAR3, BCAS3, BCKDK, BCL10, BCL11A, BCL11B, BCL2, BCL2L1,
BCL3, BCL6, BCL6B, BCL9L, BCOR, BCORL1, BCR, BCS1L, BDKRB1, BDKRB2, BECN1, BECN2, BGLAP, BGN, BICRA, BIN1, BIN2, BIRC2, BIRC3, BIRC6, BIRC7, BLK, BLM, BLNK, BMAL2,
BMI1, BMP1, BMP10, BMP15, BMP2, BMP2K, BMP4, BMP6, BMP7, BMPR1A, BMPR1B, BMPR2, BMS1, BMX, BOC, BOK, BOLL, BOP1, BPIFA3, BPIFB6, BRAF, BRAP, BRCA1, BRCA2, BRD1,
BRD10, BRD2, BRD3, BRD4, BRD7, BRD8, BRD9, BRF1, BRF2, BRICD5, BRIP1, BRPF1, BRPF3, BRS3, BRSK2, BRWD1, BSDC1, BSG, BSX, BTBD10, BTBD17, BTBD3, BTBD6, BTBD7, BTBD8,
BTBD9, BTG1, BTG2, BTK, BTN1A1, BTN2A2, BTN2A3P, BTNL2, BTNL9, BTRC, BUB1, BUB1B, C11orf42, C19orf47, C1QB, C1QBP, C1QC, C1QL1, C1QL2, C1QL3, C1QL4, C1QTNF1, C1QTNF2, C1QTNF3, C1QTNF6,
C1QTNF7, C1R, C1RL, C2, C2CD2, C2CD2L, C2CD3, C2CD4A, C2CD4B, C2CD4C, C2CD5, C3AR1, C4BPB, C4orf33, C5AR1, C5AR2, C6orf136, CA2, CA3, CAB39, CABIN1, CABLES1, CABLES2, CABP1, CABP4,
CACHD1, CACNA1A, CACNA1C, CACNA1F, CACNA1G, CACNA1H, CACNA1I, CACNA1S, CACNA2D1, CACNA2D2, CACNA2D4, CACNB1, CACNB2, CACNB3, CACNB4, CADM1, CADM2, CADM3, CADM4, CALCA, CALCOCO2, CALCR, CALCRL, CALML3, CALML4,
CALML6, CALR, CALY, CAMK1, CAMK1D, CAMK1G, CAMK2A, CAMK2B, CAMK2D, CAMK2G, CAMK4, CAMKK1, CAMKK2, CAMKV, CAMP, CAMSAP1, CAMSAP2, CAMSAP3, CAMTA1, CAMTA2, CAND1, CAP2, CAPG, CAPN1, CAPN10,
CAPN5, CAPRIN2, CAPSL, CAPZA1, CAPZA2, CAPZA3, CAPZB, CARD10, CARD11, CARD8, CARD9, CARHSP1, CARM1, CARMIL1, CARTPT, CASK, CASKIN1, CASKIN2, CASP1, CASP3, CASP8, CASS4, CAST, CASTOR1, CASTOR2,
CATSPER1, CAV1, CAV2, CAV3, CAVIN1, CBL, CBLB, CBLC, CBLIF, CBLL1, CBLL2, CBX1, CBX4, CBX5, CBX6, CBX7, CBX8, CC2D1A, CC2D1B, CC2D2A, CCDC180, CCDC33, CCDC8, CCDC87, CCDC88A,
CCK, CCKAR, CCKBR, CCL1, CCL11, CCL13, CCL15, CCL16, CCL17, CCL18, CCL19, CCL2, CCL20, CCL21, CCL22, CCL24, CCL25, CCL26, CCL3, CCL3L1, CCL4, CCL5, CCL7, CCL8, CCM2,
CCNA1, CCNA2, CCNB1, CCNB2, CCNC, CCND1, CCND2, CCND3, CCNE1, CCNE2, CCNF, CCNG1, CCNG2, CCNH, CCNJ, CCNK, CCNL2, CCNP, CCNT1, CCNT2, CCNY, CCNYL1, CCR1, CCR10, CCR2,
CCR3, CCR4, CCR5, CCR6, CCR7, CCR8, CCR9, CD109, CD151, CD177, CD180, CD1B, CD1D, CD2, CD200R1, CD200R1L, CD207, CD209, CD27, CD276, CD28, CD2AP, CD2BP2, CD300C, CD300E,
CD300LD, CD300LF, CD300LG, CD302, CD320, CD33, CD36, CD38, CD3E, CD3G, CD4, CD40, CD44, CD46, CD55, CD59, CD6, CD63, CD7, CD74, CD79B, CD80, CD81, CD82, CD83,
CD86, CD8A, CD8B, CD9, CD93, CDC14A, CDC14B, CDC14C, CDC20, CDC20B, CDC23, CDC25A, CDC25B, CDC25C, CDC27, CDC34, CDC37, CDC42, CDC42BPA, CDC42BPB, CDC42BPG, CDC42EP1, CDC42EP2, CDC42EP4, CDC42EP5,
CDC6, CDC7, CDCP1, CDH1, CDH13, CDH15, CDH17, CDH2, CDH23, CDH24, CDH3, CDH4, CDH5, CDHR1, CDHR2, CDK1, CDK10, CDK11A, CDK11B, CDK12, CDK13, CDK14, CDK15, CDK16, CDK17,
CDK18, CDK2, CDK20, CDK3, CDK4, CDK5, CDK5R1, CDK5R2, CDK6, CDK7, CDK8, CDK9, CDKL1, CDKL2, CDKL3, CDKL4, CDKL5, CDKN1A, CDKN1B, CDKN2A, CDKN2B, CDKN2C, CDKN2D, CDNF, CDO1,
CDON, CDT1, CDX1, CDX2, CDX4, CEACAM1, CEACAM16, CEACAM18, CEACAM20, CEACAM21, CEACAM3, CEBPA, CECR2, CELA1, CELA2A, CELA2B, CELA3A, CELF1, CELF2, CELF3, CELF4, CELF6, CELSR1, CELSR2, CELSR3,
CENPA, CENPS, CENPV, CEP104, CEP170, CEP170B, CEP350, CEP41, CEP43, CEP76, CEP78, CEP97, CER1, CERT1, CETN1, CFAP36, CFAP410, CFAP52, CFAP65, CFD, CFHR2, CFHR3, CFL1, CFTR, CHAD,
CHADL, CHAF1A, CHAF1B, CHAMP1, CHD2, CHD6, CHD7, CHEK1, CHEK2, CHERP, CHN1, CHN2, CHPF, CHRFAM7A, CHRM1, CHRM2, CHRM3, CHRM4, CHRM5, CHRNA1, CHRNA10, CHRNA2, CHRNA3, CHRNA4, CHRNA5,
CHRNA6, CHRNA7, CHRNA9, CHRNB1, CHRNB2, CHRNB3, CHRNB4, CHRND, CHRNE, CHRNG, CHST14, CHUK, CIAO3, CIDEA, CIDEB, CIITA, CILK1, CILP, CILP2, CISH, CIT, CITED1, CKAP5, CKB, CKMT2,
CKS1B, CLASP1, CLASP2, CLCN1, CLCNKA, CLCNKB, CLEC12B, CLEC14A, CLEC17A, CLEC18A, CLEC18B, CLEC18C, CLEC19A, CLEC2L, CLEC4E, CLEC4M, CLEC7A, CLIC2, CLIC4, CLIC5, CLINT1, CLIP1, CLIP2, CLIP3, CLIP4,
CLK1, CLK2, CLK3, CLK4, CLMN, CLMP, CLNK, CLNS1A, CLP1, CLSTN1, CLSTN3, CLTC, CLU, CLUH, CMA1, CMIP, CMKLR1, CMYA5, CNBD1, CNBD2, CNGA1, CNGA2, CNGA3, CNGA4, CNGB1,
CNGB3, CNKSR1, CNKSR2, CNKSR3, CNN1, CNN2, CNN3, CNOT12, CNOT4, CNOT6, CNPPD1, CNR1, CNR2, CNTD1, CNTF, CNTFR, CNTN1, CNTN2, CNTN4, CNTN5, CNTN6, CNTNAP1, CNTRL, COA7, COBL,
COBLL1, COG7, COL11A2, COL14A1, COL15A1, COL18A1, COL1A1, COL1A2, COL20A1, COL2A1, COL3A1, COL4A2, COL4A3, COL4A4, COL4A5, COL5A2, COL6A1, COL6A2, COL7A1, COL9A1, COLEC10, COLEC11, COLEC12, COLGALT1, COPA,
COPB1, COPS3, COPS4, COPS6, COQ8A, COQ8B, CORIN, CORO1A, CORO1B, CORO1C, CORO2A, CORO7, COX10, COX11, COX5A, COX6B2, CPAP, CPB2, CPEB1, CPEB3, CPEB4, CPN1, CPN2, CPNE2, CPNE4,
CPNE5, CPNE6, CPNE7, CPNE8, CPNE9, CR1L, CRCP, CREB1, CREB3L1, CREB3L2, CREBBP, CRELD2, CRH, CRHR1, CRHR2, CRIP2, CRIPTO, CRISP1, CRISP2, CRISPLD1, CRISPLD2, CRK, CRKL, CRLF1, CRMP1,
CRNKL1, CRTAC1, CRTAM, CRTC1, CRTC2, CRX, CRYAA, CRYAB, CRYBA1, CRYBG3, CRYGA, CRYGB, CRYGC, CRYGN, CSDC2, CSDE1, CSF1, CSF1R, CSF2, CSF2RB, CSF3, CSF3R, CSGALNACT2, CSK, CSMD1,
CSMD2, CSMD3, CSNK1A1, CSNK1A1L, CSNK1D, CSNK1E, CSNK1G1, CSNK1G2, CSNK1G3, CSNK2A1, CSNK2A2, CSNK2A3, CSNK2B, CSPG4, CSPG5, CSRP3, CST11, CST3, CST5, CST8, CST9L, CSTA, CSTB, CSTF2T, CTBP1,
CTBP2, CTC1, CTCF, CTCFL, CTDNEP1, CTDP1, CTDSP1, CTDSPL, CTDSPL2, CTF1, CTH, CTIF, CTLA4, CTNNA1, CTNNA2, CTNNAL1, CTNNB1, CTNNBIP1, CTNND1, CTNND2, CTRB2, CTRC, CTRL, CTSB, CTSG,
CTSH, CTSK, CTSV, CTSZ, CTTN, CTTNBP2, CUBN, CUEDC2, CUL1, CUL2, CUL3, CUL4A, CUL5, CUL7, CUL9, CUTC, CUZD1, CWF19L2, CX3CL1, CX3CR1, CXADR, CXCL10, CXCL12, CXCL13, CXCL14,
CXCL16, CXCL3, CXCL8, CXCR3, CXCR4, CXXC1, CYB5D1, CYB5R1, CYB5R3, CYB5R4, CYBA, CYLD, CYP27B1, CYRIA, CYRIB, CYSLTR1, CYTH1, CYTH2, CYTH3, CYTH4, DAAM1, DAAM2, DAB1, DAB2, DAB2IP,
DAG1, DAND5, DAPK1, DAPK2, DAPK3, DAPP1, DAXX, DAZAP1, DBH, DBN1, DBNL, DBX1, DCAF1, DCAF12, DCAF12L1, DCAF5, DCBLD2, DCC, DCDC2, DCDC2B, DCHS1, DCLK1, DCLK2, DCLK3, DCN,
DCTN1, DCUN1D3, DCUN1D4, DCX, DDB1, DDI2, DDIT4, DDOST, DDR1, DDR2, DDRGK1, DDX18, DDX20, DDX3X, DDX4, DDX60, DEAF1, DEDD, DEF6, DEFA5, DEK, DENND1A, DENND1B, DENND2B, DENND2D,
DENND4B, DENND4C, DENND5A, DENND6A, DENND6B, DEPDC5, DEPTOR, DERL1, DERL3, DESI1, DFFA, DFFB, DGCR2, DGCR8, DGKA, DGKD, DGKE, DGKH, DGKK, DGKQ, DGKZ, DHCR24, DHFR, DHH, DHRS2,
DHX16, DHX33, DHX34, DIAPH1, DICER1, DIPK1A, DIPK1B, DIPK1C, DIPK2A, DIPK2B, DIRAS1, DIRAS2, DIRAS3, DISP3, DIXDC1, DKC1, DKK4, DLC1, DLEC1, DLG1, DLG2, DLG3, DLG4, DLG5, DLGAP1,
DLGAP2, DLGAP3, DLGAP4, DLK2, DLL1, DLL3, DLL4, DLX1, DLX2, DLX3, DLX4, DLX5, DLX6, DMAC2, DMAP1, DMBT1, DMD, DMPK, DMTN, DMXL1, DMXL2, DNAAF1, DNAAF10, DNAAF2, DNAAF4,
DNAI2, DNAI3, DNAI4, DNAJA1, DNAJA3, DNAJA4, DNAJC12, DNAJC13, DNAJC27, DNAJC3, DNAJC9, DNER, DNM1, DNM2, DNM3, DNMBP, DNMT1, DNMT3A, DNMT3B, DOC2B, DOCK1, DOCK11, DOCK2, DOCK3, DOCK4,
DOCK5, DOCK6, DOCK7, DOCK8, DOCK9, DOHH, DOK1, DOK2, DOK3, DOK4, DOK5, DOK6, DPF1, DRC11, DRC11L, DRD1, DRD2, DRD3, DRD4, DRD5, DRGX, DRP2, DSC2, DSCAM, DSCAML1,
DSE, DSG2, DSTN, DTL, DTNA, DTX1, DTX2, DTX3, DTX3L, DTX4, DUOX1, DUSP1, DUSP10, DUSP11, DUSP12, DUSP14, DUSP15, DUSP16, DUSP18, DUSP19, DUSP2, DUSP21, DUSP22, DUSP29, DUSP3,
DUSP4, DUSP5, DUSP6, DUSP7, DUSP8, DUSP9, DUX1, DVL1, DVL1P1, DVL2, DVL3, DYNC1H1, DYNC1I1, DYNLT1, DYNLT4, DYRK1A, DYRK1B, DYRK2, DYRK3, DYRK4, DYSF, DZANK1, DZIP1, E2F1, E2F2,
E2F3, E2F4, E4F1, EBF1, EBF2, EBF3, EBF4, EBI3, ECE1, ECM2, ECSIT, ECT2, ECT2L, EDA, EDA2R, EDAR, EDC3, EDDM3A, EDEM3, EDN1, EDN2, EDN3, EDNRA, EDNRB, EEF1D,
EEF1G, EEF2KMT, EEPD1, EFCAB11, EFEMP1, EFEMP2, EFHB, EFHC1, EFHD2, EFNA1, EFNA2, EFNA5, EFNB1, EFNB2, EFNB3, EFS, EGF, EGFL7, EGFR, EGLN1, EGLN2, EGLN3, EGR3, EGR4, EHBP1,
EHBP1L1, EHD1, EHD2, EHD3, EHD4, EHMT1, EHMT2, EIF1AD, EIF2A, EIF2AK1, EIF2AK2, EIF2AK3, EIF2B2, EIF2B4, EIF2S1, EIF2S2, EIF3A, EIF3B, EIF3D, EIF3G, EIF4A2, EIF4E, EIF4EBP1, EIF4G1, EIF4H,
EIF5A, EIF5A2, EIF5AL1, EIF6, EIPR1, ELANE, ELF1, ELF3, ELF4, ELFN1, ELFN2, ELK1, ELK3, ELK4, ELL, ELMO1, ELMO2, ELMO3, ELOA, ELOA2, ELOA3BP, ELOA3P, ELOB, ELOC, ELP1,
ELSPBP1, EMC1, EMC8, EMILIN1, EML2, EML3, EML4, EML5, EML6, EMSY, EMX1, EMX2, ENAH, ENDOG, ENG, ENO1, ENO2, ENO3, ENPP1, ENTHD1, EP300, EP400, EPAS1, EPB41, EPB41L1,
EPB41L3, EPB41L4A, EPB41L5, EPB42, EPCAM, EPHA1, EPHA10, EPHA2, EPHA3, EPHA4, EPHA5, EPHA6, EPHA7, EPHA8, EPHB1, EPHB2, EPHB3, EPHB4, EPHB6, EPHX1, EPHX2, EPM2A, EPN1, EPN2, EPN3,
EPO, EPOR, EPS15, EPS15L1, EPS8, EPS8L1, EPS8L2, EPS8L3, EPYC, ERAS, ERBB2, ERBB3, ERBB4, ERBIN, ERCC1, ERCC4, EREG, ERF, ERG, ERI2, ERN1, ERN2, ERP27, ERVK-10, ERVK-11,
ERVK-7, ESPN, ESPNL, ESR1, ESR2, ESRRA, ESRRB, ESX1, ESYT1, ESYT3, ETHE1, ETNK2, ETS1, ETS2, ETV1, ETV3, ETV4, ETV5, ETV7, EVA1C, EVI5L, EVL, EVPL, EXO1, EXOC3L1,
EXOC3L2, EXOC5, EXOC8, EXOSC10, EXOSC3, EXOSC4, EXOSC9, EXTL3, EYA1, EYA2, EYA3, EYA4, EZH2, EZR, F10, F11R, F12, F13A1, F13B, F2, F2R, F2RL1, F2RL2, F2RL3, F3,
F5, F7, F8, F9, FABP2, FADD, FADS1, FADS2, FADS3, FAF1, FAF2, FAM111A, FAM111B, FAM124A, FAM124B, FAM135A, FAM135B, FAM43B, FANCA, FANCC, FANK1, FARP1, FARP2, FAS, FASLG,
FAT1, FAT2, FAT3, FBH1, FBLIM1, FBLN1, FBLN2, FBN2, FBN3, FBP2, FBXL14, FBXL16, FBXL18, FBXL2, FBXL20, FBXL21P, FBXL4, FBXL6, FBXL8, FBXO10, FBXO15, FBXO16, FBXO2, FBXO21, FBXO32,
FBXO36, FBXO39, FBXO4, FBXO40, FBXO42, FBXO44, FBXO5, FBXO6, FBXO7, FBXO8, FBXW10, FBXW11, FBXW2, FBXW4, FBXW8, FCER1A, FCER2, FCF1, FCGR2B, FCGR2C, FCGRT, FCHO1, FCHO2, FCHSD1, FCHSD2,
FCRL1, FCRL2, FCRL3, FCRL4, FCRLB, FDX1, FDX2, FEM1A, FEM1B, FEM1C, FER, FER1L5, FER1L6, FERMT1, FERMT2, FERMT3, FES, FETUB, FEZ1, FFAR1, FFAR4, FGA, FGD1, FGD2, FGD3,
FGD4, FGD5, FGD6, FGF1, FGF10, FGF11, FGF12, FGF13, FGF14, FGF16, FGF17, FGF18, FGF19, FGF2, FGF20, FGF21, FGF22, FGF23, FGF3, FGF4, FGF5, FGF6, FGF7, FGF9, FGFBP3,
FGFR1, FGFR2, FGFR3, FGFR4, FGFRL1, FGR, FH, FHAD1, FHDC1, FHIT, FHL2, FHOD1, FIBCD1, FIGN, FIGNL2, FIZ1, FKBP10, FKBP15, FKBP1A, FKBP1B, FKBP4, FKBP6, FKBP8, FKBP9, FLACC1,
FLG2, FLI1, FLII, FLNA, FLNB, FLNC, FLRT2, FLT1, FLT3, FLT4, FLYWCH1, FMN1, FMNL3, FMOD, FN1, FN3K, FNBP1, FNBP1L, FNDC1, FNDC4, FNDC5, FNDC7, FNTA, FOS, FOSL1,
FOXA1, FOXA2, FOXA3, FOXB1, FOXC1, FOXC2, FOXE1, FOXF1, FOXG1, FOXH1, FOXI1, FOXJ1, FOXJ2, FOXK1, FOXK2, FOXL1, FOXL2, FOXM1, FOXN1, FOXN3, FOXN4, FOXO1, FOXO3, FOXO4, FOXP3,
FOXR2, FOXS1, FPR1, FPR2, FPR3, FRAS1, FRG1, FRK, FRMD1, FRMD3, FRMD4A, FRMD4B, FRMD5, FRMD6, FRMD7, FRMD8, FRMD8P1, FRMPD1, FRMPD3, FRMPD4, FRRS1, FRRS1L, FRS2, FRS3, FSCN2,
FSD1, FSHB, FSHR, FST, FSTL1, FSTL3, FTH1P19, FTL, FTMT, FTSJ1, FUBP1, FUS, FUT3, FUT4, FUT5, FUT7, FUT8, FXN, FXR2, FYB1, FYB2, FYCO1, FYN, FYRD1, FYTTD1,
FZD4, FZD5, FZD9, FZR1, G3BP1, G3BP2, GAB1, GAB2, GAB3, GAB4, GABBR2, GABPA, GABRA2, GABRA6, GABRB3, GABRD, GABRG1, GABRP, GABRQ, GABRR1, GABRR2, GABRR3, GADD45B, GADD45G, GADD45GIP1,
GAK, GALNT11, GALNT12, GALNT13, GALNT14, GALNT15, GALNT16, GALNT17, GALNT18, GALNT3, GALNT4, GALNT5, GALNT7, GALNT9, GALNTL5, GALNTL6, GALR1, GALR2, GALR3, GAPVD1, GAR1, GARNL3, GART, GAS2, GAS2L1,
GAS2L2, GAS7, GATA2, GATA3, GATA4, GBF1, GBP3, GBP4, GBP5, GBX2, GCGR, GCH1, GCLC, GCLM, GCM2, GDAP1L1, GDAP2, GDF10, GDF11, GDF15, GDF2, GDF3, GDF5, GDF6, GDF9,
GDNF, GDPGP1, GEM, GEMIN2, GEMIN6, GEMIN7, GEMIN8, GET4, GFAP, GFER, GFI1B, GFM2, GFRAL, GGA1, GGA2, GGNBP1, GH1, GHR, GHRH, GHRHR, GHRL, GHSR, GIMAP5, GIN1, GIPC1,
GIPC2, GIPC3, GIPR, GIT1, GIT2, GJA1, GJA10, GJA3, GJA8, GJB1, GJB3, GJC2, GJC3, GJD2, GJD3, GJD4, GLI1, GLI2, GLI3, GLIPR1L1, GLIPR1L2, GLIPR2, GLIS1, GLIS3, GLOD5,
GLP1R, GLRA1, GLRA2, GLRA3, GLRB, GLRX3, GLUL, GLYR1, GMEB1, GMEB2, GMFB, GMFG, GMIP, GNA11, GNA12, GNA13, GNA14, GNA15, GNAI1, GNAI2, GNAI3, GNAO1, GNAQ, GNAS, GNAT1,
GNAT3, GNAZ, GNB1, GNB1L, GNB2, GNB3, GNB4, GNL3L, GNLY, GNMT, GNS, GOLGA4, GORASP1, GORASP2, GP1BB, GP6, GPA33, GPAA1, GPANK1, GPAT4, GPBAR1, GPC1, GPC3, GPC6, GPER1,
GPHA2, GPHB5, GPKOW, GPLD1, GPR101, GPR119, GPR12, GPR139, GPR150, GPR151, GPR153, GPR162, GPR173, GPR174, GPR25, GPR26, GPR3, GPR55, GPR6, GPR61, GPR65, GPR68, GPR78, GPR83, GPR84,
GPS1, GPX1, GPX2, GRAP, GRAP2, GRAPL, GRB10, GRB14, GRB2, GRB7, GREM1, GREM2, GRIA4, GRIK2, GRIN1, GRIN2A, GRIN2B, GRIN2D, GRIN3A, GRIN3B, GRIP1, GRIP2, GRK1, GRK2, GRK3,
GRK4, GRK5, GRK6, GRK7, GRN, GRPR, GRWD1, GSC, GSC2, GSK3A, GSK3B, GSKIP, GSN, GSTCD, GSTM3, GSTP1, GTF2A2, GTF2B, GTF2E2, GTF2F1, GTF2F2, GTF2H1, GTF2H2, GTF2H3, GTF2H4,
GTF2I, GTF3A, GTF3C2, GTPBP1, GTPBP10, GTPBP2, GUCD1, GUCY1A1, GUCY1B1, GUCY2C, GUCY2D, GUCY2F, GYS2, GZMA, GZMB, GZMH, GZMK, GZMM, H1-0, H1-1, H1-10, H1-2, H1-3, H1-4, H1-5,
H1-6, H1-7, H1-8, H2AB1, H2AB2, H2AC1, H2AC11, H2AC12, H2AC14, H2AC18, H2AC20, H2AC21, H2AC25, H2AC4, H2AC6, H2AC7, H2AJ, H2AX, H2AZ1, H2AZ2, H2BC1, H2BC10, H2BC11, H2BC12, H2BC12L,
H2BC13, H2BC14, H2BC15, H2BC17, H2BC18, H2BC19P, H2BC21, H2BC26, H2BC3, H2BC5, H2BC9, H2BW1, H2BW2, H3-3A, H3-4, H3-5, H3C1, H3C13, H4C16, HAAO, HABP2, HACD3, HACE1, HADHA, HAND2,
HAPLN1, HAPLN2, HAPLN3, HAPLN4, HASPIN, HAVCR1, HAVCR2, HBB, HBEGF, HCAR1, HCAR2, HCAR3, HCFC1, HCK, HCLS1, HCN2, HCN4, HCRTR1, HCRTR2, HDAC1, HDAC10, HDAC2, HDAC3, HDAC4, HDAC5,
HDAC6, HDAC7, HDAC8, HDAC9, HDGF, HDGFL1, HDGFL2, HDGFL3, HEATR1, HECTD1, HECTD2, HECTD3, HECW1, HECW2, HEG1, HELZ, HEMGN, HEMK2, HEPACAM, HEPACAM2, HERC2, HERC2P3, HERC5, HERPUD1, HERPUD2,
HES7, HFE, HFM1, HGF, HGFAC, HGS, HHEX, HHIP, HHIPL1, HIC2, HIF1A, HIF1AN, HIF3A, HIGD1B, HINFP, HIP1, HIP1R, HIPK1, HIPK2, HIPK3, HIPK4, HIVEP1, HIVEP3, HLA-A, HLA-B,
HLA-C, HLA-DOA, HLCS, HLX, HMCES, HMG20B, HMGA1, HMGB1, HMGB1P1, HMGB2, HMGB4, HMGXB3, HMOX1, HMX3, HNF1A, HNF1B, HNF4A, HNRNPA1, HNRNPA2B1, HNRNPK, HOMER2, HOMER3, HOOK3, HORMAD1, HOXA13,
HOXA2, HOXA3, HOXA5, HOXA6, HOXB1, HOXB13, HOXB2, HOXB5, HOXB6, HOXB8, HOXB9, HOXC10, HOXC11, HOXC8, HOXD10, HOXD12, HOXD13, HOXD3, HOXD4, HP, HP1BP3, HPN, HPX, HRAS, HRG,
HRH1, HRH2, HRH3, HS1BP3, HS3ST3A1, HS3ST5, HSD11B2, HSF1, HSF4, HSH2D, HSP90AA1, HSP90AB1, HSP90B1, HSPA12A, HSPA12B, HSPA1L, HSPA4, HSPA4L, HSPA5, HSPA8, HSPB1, HSPB2, HSPB7, HSPB9, HSPD1,
HSPH1, HTATSF1, HTR1A, HTR1B, HTR1D, HTR1E, HTR1F, HTR2A, HTR2B, HTR2C, HTR3A, HTR3B, HTR4, HTR5A, HTR6, HTR7, HUS1, HYAL2, IAPP, IBA57, IBTK, ICA1, ICAM1, ICAM4, ICMT,
ICOSLG, ID4, IFI16, IFI35, IFI44, IFIH1, IFNA14, IFNA16, IFNA2, IFNA5, IFNA8, IFNAR1, IFNAR2, IFNB1, IFNE, IFNG, IFNGR1, IFNGR2, IFNK, IFNL2, IFNLR1, IFNW1, IFT122, IFT140, IFT172,
IFT27, IFT54, IFT56, IFT80, IGBP1, IGDCC3, IGDCC4, IGF1, IGF1R, IGF2, IGF2R, IGFALS, IGFBP1, IGFBP2, IGFBP3, IGFBP4, IGFBP5, IGFBP6, IGFBP7, IGFBPL1, IGFN1, IGLON5, IGSF21, IGSF3, IGSF5,
IGSF6, IGSF8, IHH, IKBKB, IKBKE, IKBKG, IKZF1, IKZF2, IKZF3, IKZF4, IL10, IL10RA, IL10RB, IL11RA, IL12A, IL12B, IL12RB1, IL12RB2, IL13RA1, IL15, IL15RA, IL16, IL17A, IL17C, IL17F,
IL17RD, IL17RE, IL18BP, IL1A, IL1B, IL1R1, IL1RAP, IL1RAPL1, IL1RAPL2, IL1RN, IL2, IL20RA, IL20RB, IL21R, IL22RA1, IL22RA2, IL23A, IL23R, IL27RA, IL2RA, IL2RB, IL2RG, IL3, IL31RA, IL33R,
IL38, IL4R, IL5, IL5RA, IL6R, IL6ST, IL7, IL7R, IL9R, ILDR1, ILDR2, ILK, ILRUN, INF2, ING1, ING4, ING5, INHA, INHBA, INHBB, INPP4A, INPP4B, INPP5A, INPP5D, INPP5J,
INPP5K, INPPL1, INS, INSR, INSRR, INTS1, INTS12, INTS14, INTS6L, INVS, IP6K1, IP6K3, IPCEF1, IQCF3, IQGAP1, IQGAP2, IQGAP3, IQSEC1, IQSEC2, IQSEC3, IQUB, IRAK1, IRAK2, IRAK3, IRAK4,
IRF1, IRF2BP2, IRF3, IRF4, IRF5, IRF7, IRF8, IRF9, IRS1, IRS2, IRX1, IRX2, IRX3, IRX4, IRX5, IRX6, ISG15, ISG20, ISG20L2, ISL2, ISLR, ISLR2, ISX, ITCH, ITGA1,
ITGA2, ITGA2B, ITGA4, ITGA5, ITGA6, ITGA7, ITGA8, ITGAM, ITGAV, ITGB1, ITGB1BP1, ITGB2, ITGB3, ITGB4, ITGB5, ITGB6, ITIH6, ITK, ITLN1, ITM2A, ITM2C, ITPKA, ITPKB, ITPR3, ITSN1,
ITSN2, IVNS1ABP, IWS1, IZUMO1, JAG1, JAG2, JAK1, JAK2, JAK3, JAM3, JARID2, JMJD4, JMJD6, JOSD1, JOSD2, JPH1, JPH2, JPH3, JPH4, JUN, JUNB, JUP, KALRN, KANK1, KANK2,
KANK3, KANK4, KAT14, KAT2A, KAT5, KAT6A, KAT6B, KAT7, KAT8, KATNA1, KATNB1, KAZALD1, KAZN, KBTBD11, KBTBD12, KBTBD2, KBTBD4, KBTBD8, KCNA1, KCNA10, KCNA2, KCNA4, KCNA5, KCNA6, KCNB1,
KCNB2, KCNC1, KCNC3, KCNC4, KCND2, KCND3, KCNE1, KCNE2, KCNE5, KCNF1, KCNG1, KCNG2, KCNH1, KCNH2, KCNH4, KCNH5, KCNH6, KCNH7, KCNIP1, KCNIP2, KCNIP3, KCNJ12, KCNJ8, KCNJ9, KCNK1,
KCNK13, KCNK15, KCNK16, KCNK3, KCNK4, KCNK5, KCNK9, KCNMA1, KCNMB2, KCNMB4, KCNN1, KCNN4, KCNQ1, KCNQ2, KCNQ5, KCNS1, KCNS2, KCNT1, KCNV2, KCTD1, KCTD10, KCTD11, KCTD13, KCTD15, KCTD17,
KCTD18, KCTD19, KCTD21, KCTD5, KDM2B, KDM3A, KDM4A, KDM4B, KDM4C, KDM4D, KDM5A, KDM5B, KDM5C, KDM6A, KDM6B, KDM7A, KDM8, KDR, KEL, KHDC3L, KHDC4, KHDRBS1, KIAA0319, KIAA0319L, KIAA1217,
KIAA1755, KIDINS220, KIFAP3, KIN, KIRREL1, KISS1R, KIT, KITLG, KLC1, KLC2, KLC3, KLC4, KLF1, KLF10, KLF11, KLF12, KLF13, KLF14, KLF17, KLF2, KLF3, KLF4, KLF5, KLF6, KLF8,
KLF9, KLHDC1, KLHDC3, KLHDC7A, KLHL10, KLHL14, KLHL17, KLHL20, KLHL24, KLHL25, KLHL27, KLHL28, KLHL29, KLHL31, KLHL32, KLHL33, KLHL34, KLHL4, KLHL40, KLHL41, KLHL6, KLHL7, KLHL8, KLHL9, KLK1,
KLK10, KLK11, KLK12, KLK13, KLK14, KLK15, KLK2, KLK3, KLK4, KLK5, KLK6, KLK7, KLK8, KLKB1, KLRG2, KMT2C, KMT2E, KMT5B, KMT5C, KNDC1, KNG1, KPNA1, KPNA2, KPNA3, KPNA5,
KPNB1, KRAS, KREMEN1, KREMEN2, KRIT1, KRT10, KRT18, KRT8, KSR1, KSR2, KYNU, L1CAM, L3MBTL1, L3MBTL2, L3MBTL3, L3MBTL4, LAG3, LALBA, LAMB1, LAMB2, LAMB3, LAMC1, LAMC2, LAMTOR2, LANCL2,
LARGE1, LARGE2, LARP4, LARP4B, LARP6, LASP1, LAT, LATS1, LATS2, LAYN, LBP, LBR, LBX2, LCAT, LCK, LCN1, LCN12, LCN2, LCP1, LCP2, LCT, LDB1, LDB3, LDLR, LDLRAD2,
LDLRAD3, LDLRAP1, LEF1, LEFTY1, LEFTY2, LEMD3, LENG9, LEP, LEPR, LETM2, LGALS1, LGALS2, LGALS3, LGALS3BP, LGALS9, LGI1, LGI4, LGR5, LHCGR, LHX1, LHX2, LHX3, LHX4, LHX5, LHX6,
LHX8, LHX9, LIF, LIFR, LIG3, LILRA1, LILRB1, LIMA1, LIMD1, LIMD2, LIMK1, LIMK2, LIN7A, LIN7B, LIN7C, LINGO1, LINGO2, LINGO3, LIPA, LIPE, LMAN1, LMAN1L, LMCD1, LMNA, LMNB1,
LMNB2, LMNTD1, LMNTD2, LMO1, LMO2, LMO3, LMO7, LMOD1, LMOD2, LMOD3, LMTK1, LMTK2, LMTK3, LMX1A, LMX1B, LNX1, LNX2, LONRF1, LOXHD1, LOXL2, LOXL3, LPA, LPAR1, LPAR2, LPAR3,
LPCAT1, LPCAT2, LPIN3, LPP, LRAT, LRATD1, LRATD2, LRCH1, LRCH3, LRCH4, LRFN1, LRFN2, LRFN3, LRFN4, LRFN5, LRGUK, LRIG1, LRIG2, LRIG3, LRIT1, LRIT2, LRIT3, LRMDA, LRP1, LRP10,
LRP11, LRP2, LRP3, LRP4, LRP5, LRP5L, LRP6, LRP8, LRPAP1, LRR1, LRRC1, LRRC10, LRRC17, LRRC18, LRRC19, LRRC20, LRRC23, LRRC24, LRRC26, LRRC27, LRRC28, LRRC3, LRRC32, LRRC36, LRRC37B,
LRRC38, LRRC39, LRRC3B, LRRC4, LRRC41, LRRC42, LRRC45, LRRC47, LRRC4B, LRRC4C, LRRC52, LRRC55, LRRC57, LRRC59, LRRC61, LRRC63, LRRC7, LRRC73, LRRC74A, LRRC75B, LRRC8A, LRRC8C, LRRC8E, LRRC9, LRRCC1,
LRRD1, LRRIQ4, LRRK1, LRRK2, LRRN1, LRRN2, LRRN3, LRRN4, LRRN4CL, LRRTM1, LRSAM1, LRTM1, LRTM2, LRTOMT, LRWD1, LSAMP, LSM1, LSM10, LSM11, LSM14B, LSM3, LSM6, LSM7, LSM8, LSR,
LTA, LTB4R2, LTBP2, LTBP3, LTBP4, LTBR, LTK, LTN1, LUM, LY6G6F, LY96, LYN, LYPD6, LYPD6B, LYST, LYZ, LYZL1, LYZL2, LYZL4, LYZL6, LZTS1, MAB21L2, MAB21L3, MACF1, MACROD1,
MACROH2A1, MAD2L2, MADD, MAFB, MAFF, MAFG, MAFK, MAG, MAGEA11, MAGEB1, MAGEB16, MAGEB3, MAGED4, MAGI1, MAGI2, MAGI3, MAGIX, MAIP1, MAK, MAMDC2, MANF, MAP1A, MAP1B, MAP1LC3A, MAP1LC3B,
MAP1LC3B2, MAP1LC3C, MAP2, MAP2K1, MAP2K2, MAP2K3, MAP2K4, MAP2K5, MAP2K6, MAP2K7, MAP3K1, MAP3K10, MAP3K11, MAP3K12, MAP3K13, MAP3K14, MAP3K19, MAP3K2, MAP3K20, MAP3K21, MAP3K3, MAP3K4, MAP3K5, MAP3K6, MAP3K7,
MAP3K8, MAP3K9, MAP4, MAP4K1, MAP4K2, MAP4K3, MAP4K4, MAP4K5, MAP6D1, MAPK1, MAPK10, MAPK11, MAPK12, MAPK13, MAPK14, MAPK15, MAPK3, MAPK4, MAPK6, MAPK7, MAPK8, MAPK8IP1, MAPK8IP2, MAPK8IP3, MAPK9,
MAPKAPK2, MAPKAPK3, MAPKAPK5, MAPKBP1, MAPRE1, MAPRE3, MAPT, MARCHF10, MARCHF8, MARK1, MARK2, MARK3, MARK4, MARVELD2, MAS1, MASP1, MASP2, MAST1, MAST2, MAST3, MAST4, MASTL, MATK, MATN1, MATN4,
MATR3, MAU2, MAVS, MAZ, MB, MBD1, MBD3, MBD5, MBL2, MBNL1, MBTD1, MC1R, MC2R, MC3R, MC4R, MC5R, MCF2, MCF2L, MCF2L2, MCL1, MCPH1, MCRS1, MCTP2, MDC1, MDGA1,
MDM2, MDM4, MDN1, MEAK7, MECOM, MECP2, MED14, MED16, MED25, MED26, MED28, MEGF11, MEGF8, MEIS3, MELK, MEN1, MEOX2, MEP1B, MEPCE, MEPE, MERTK, MET, METRN, METTL13, METTL16,
METTL9, MEX3D, MFAP3, MFAP3L, MFGE8, MFHAS1, MFN2, MFSD12, MFSD6L, MGAT1, MGAT2, MIA, MIA2, MIA3, MIB1, MIB2, MICA, MICAL1, MICAL2, MICALL1, MICALL2, MICB, MID1, MIDEAS, MIDN,
MIEF1, MIER1, MIF, MILR1, MINDY3, MINK1, MIOS, MIP, MITF, MIXL1, MKI67, MKNK1, MKNK2, MLH1, MLKL, MLLT1, MLNR, MLST8, MLX, MMACHC, MMP1, MMP10, MMP11, MMP12, MMP14,
MMP15, MMP16, MMP17, MMP19, MMP20, MMP24, MMP25, MMP28, MMP3, MMRN2, MMS19, MNMIP1, MOB1A, MOB1B, MOB3A, MOB3B, MOB3C, MOGAT2, MOK, MORC2, MORC3, MORC4, MORN4, MOS, MOSPD3,
MPDZ, MPL, MPP1, MPP2, MPP3, MPP4, MPP7, MPPED1, MPRIP, MPZL1, MPZL3, MRAS, MRC2, MRE11, MRPL10, MRPL14, MRPL24, MRPL30, MRPL38, MRPL43, MRPL47, MRPL58, MRPL9, MRRF, MSH6,
MSN, MSS51, MST1, MST1L, MST1R, MSTN, MSX1, MSX2, MT-ND2, MTA1, MTA2, MTA3, MTF1, MTF2, MTG2, MTHFR, MTM1, MTMR1, MTMR14, MTMR2, MTMR3, MTMR6, MTMR7, MTMR8, MTMR9,
MTNR1A, MTNR1B, MTOR, MTSS1, MTSS2, MUC1, MUC6, MUL1, MUS81, MUSK, MVD, MX1, MX2, MXRA8, MYBL1, MYBPC1, MYBPC2, MYBPC3, MYBPH, MYBPHL, MYC, MYCBP2, MYD88, MYH11, MYH13
